GO Biological Process Annotations 2023
Organism: Homo sapiens
Source: Harmonizome
curated annotations of genes with biological processes

## cytosolic ciliogenesis
Genes: KIAA0753

## tryptophanyl-tRNA aminoacylation
The process of coupling tryptophan to tryptophanyl-tRNA, catalyzed by tryptophanyl-tRNA synthetase. In tRNA aminoacylation, the amino acid is first activated by linkage to AMP and then transferred to either the 2'- or the 3'-hydroxyl group of the 3'-adenosine residue of the tRNA. (Gene Ontology, GO_0006436)
Genes: WARS1, WARS2

## alcohol biosynthetic process
The chemical reactions and pathways resulting in the formation of alcohols, any of a class of compounds containing one or more hydroxyl groups attached to a saturated carbon atom. (Gene Ontology, GO_0046165)
Genes: DBH, DHDDS, MOXD1, MOXD2P

## endochondral bone growth
The increase in size or mass of an endochondral bone that contributes to the shaping of the bone. (Gene Ontology, GO_0003416)
Genes: DDR2, EVC, FGFR3

## regulation of glucokinase activity
Any process that modulates the frequency, rate or extent of glucokinase activity, the catalysis of the transfer of a phosphate group, usually from ATP, to a glucose molecule. (Gene Ontology, GO_0033131)
Genes: BAD, FOXA2, GCKR, MIDN, PRKN

## positive regulation of aspartate secretion
Genes: SLC12A2

## regulation of grooming behavior
Any process that modulates the frequency, rate or extent of grooming behavior. (Gene Ontology, GO_2000821)
Genes: CNTNAP4

## beta-alanine transport
Genes: SLC32A1, SLC6A14

## Wnt signalosome assembly
Genes: LRRK2

## positive regulation of synaptic vesicle endocytosis
Any process that activates or increases the frequency, rate or extent of synaptic vesicle endocytosis. (Gene Ontology, GO_1900244)
Genes: ABCA13, NLGN1, TOR1A

## isocitrate metabolic process
The chemical reactions and pathways involving isocitrate, the anion of isocitric acid, 1-hydroxy-1,2,3-propanetricarboxylic acid. Isocitrate is an important intermediate in the TCA cycle and the glycoxylate cycle. (Gene Ontology, GO_0006102)
Genes: IDH1, IDH2, IDH3A, IDH3B, IDH3G

## positive regulation of synaptic transmission, cholinergic
Any process that activates, maintains or increases the frequency, rate or extent of cholinergic synaptic transmission, the process of communication from a neuron to another neuron across a synapse using the neurotransmitter acetylcholine. (Gene Ontology, GO_0032224)
Genes: NALCN, SLC18A3

## regulation of ubiquitin-specific protease activity
Any process that modulates the frequency, rate or extent of regulation of ubiquitin-specific protease activity (deubiquitinase) activity. (Gene Ontology, GO_2000152)
Genes: ATP13A2, PARK7, TANK, UBXN1

## sucrose metabolic process
The chemical reactions and pathways involving sucrose, the disaccharide fructofuranosyl-glucopyranoside. (Gene Ontology, GO_0005985)
Genes: FBP1, GAA, KHSRP, SI

## isopeptide cross-linking via N6-glycyl-L-lysine
Genes: RNF113A

## neural fold bending
The morphogenesis of the neural fold elevations that results in the movement of the tips of the elevations towards each other in order to fuse. (Gene Ontology, GO_0021503)
Genes: LUZP1

## regulation of extrathymic T cell differentiation
Genes: PRDM1, ZNF683

## response to dexamethasone
Any process that results in a change in state or activity of a cell or an organism (in terms of movement, secretion, enzyme production, gene expression, etc.) as a result of a dexamethasone stimulus. (Gene Ontology, GO_0071548)
Genes: AQP1, NR3C1, PCK1, PCK2

## bundle of His development
The process whose specific outcome is the progression of the bundle of His over time, from its formation to the mature structure. The bundle of His is part of the His-Purkinje system that transmits signals from the AV node to the cardiac Purkinje fibers. (Gene Ontology, GO_0003166)
Genes: HOPX, ID2, IRX3, NKX2-5, TBX5

## collateral sprouting in absence of injury
The process in which outgrowths develop from the axons of intact undamaged neurons. (Gene Ontology, GO_0048669)
Genes: APP, COBL

## anterior compartment pattern formation
The process giving rise to specification of cell identity in the anterior compartments of the segmented embryo. (Gene Ontology, GO_0007387)
Genes: PBX3

## nephron tubule morphogenesis
The process in which the anatomical structures of a nephron tubule are generated and organized. A nephron tubule is an epithelial tube that is part of the nephron, the functional part of the kidney. (Gene Ontology, GO_0072078)
Genes: AHI1, KLHL3, WNK4

## positive regulation of hexokinase activity
Any process that activates or increases the frequency, rate or extent of hexokinase activity. (Gene Ontology, GO_1903301)
Genes: BAD, TIGAR

## 9-cis-retinoic acid metabolic process
The chemical reactions and pathways involving 9-cis-retinoic acid, a metabolically active vitamin A derivative. (Gene Ontology, GO_0042905)
Genes: DHRS9

## elastin metabolic process
The chemical reactions and pathways involving elastin, a glycoprotein which is randomly coiled and crosslinked to form elastic fibers that are found in connective tissue. (Gene Ontology, GO_0051541)
Genes: ATP7A, CTSL, HIF1A, MMP12

## positive regulation of osteoclast proliferation
Any process that increases the rate, frequency, or extent of the multiplication or reproduction of osteoclasts, resulting in the expansion of an osteoclast cell population. (Gene Ontology, GO_0090290)
Genes: NMB, NMBR, OCSTAMP

## regulation of strand invasion
Genes: WRN

## glycosylceramide catabolic process
The chemical reactions and pathways resulting in the breakdown of glycosylceramides, any compound formed by the replacement of the glycosidic hydroxyl group of a cyclic form of a monosaccharide (or derivative) by a ceramide group. (Gene Ontology, GO_0046477)
Genes: GALC, GBA1, GBA2, GBA3, GLA, LCT

## diadenosine polyphosphate catabolic process
The chemical reactions and pathways resulting in the breakdown of diadenosine polyphosphate, a derivative of the nucleoside adenosine with phosphate groups attached. (Gene Ontology, GO_0015961)
Genes: FHIT, NUDT11, NUDT3, NUDT4, NUDT9

## regulation of pronephros size
Any process that modulates the size of a pronephric kidney. (Gene Ontology, GO_0035565)
Genes: HNF1A, HNF1B

